lamellipodium membrane
Danio rerio, Gene Ontology annotations

The portion of the plasma membrane surrounding a lamellipodium.

Identifier: GO:0031258
Parent terms: is a cell projection membrane; is a leading edge membrane; part of lamellipodium
Aspect: cellular component
Evidence codes: IEA electronic annotation

Genes annotated directly: located in, IEA (8):
- antxr1a (ANTXR cell adhesion molecule 1a)
- antxr1b (ANTXR cell adhesion molecule 1b)
- antxr1c (ANTXR cell adhesion molecule 1c)
- antxr1d (ANTXR cell adhesion molecule 1d)
- fap (fibroblast activation protein, alpha)
- fermt2 (FERM domain containing kindlin 2)
- nckap1 (NCK-associated protein 1)
- vaspb (vasodilator stimulated phosphoprotein b)
